Organism: Homo sapiens
Source: Harmonizome dataset COMPARTMENTS Curated Protein Localization Evidence Scores
Set type: cellular component
Association: protein-cellular component associations by integrating evidence from manual literature curation
Measurement: association by literature curation

Genes (13):
- FANCG (FA complementation group G)
- FANCF (FA complementation group F)
- FAAP20 (FA core complex associated protein 20)
- CENPS (centromere protein S)
- STRA13
- FANCL (FA complementation group L)
- FANCM (FA complementation group M)
- FANCA (FA complementation group A)
- FANCB (FA complementation group B)
- FANCC (FA complementation group C)
- FANCE (FA complementation group E)
- FAAP24 (FA core complex associated protein 24)
- FAAP100 (FA core complex associated protein 100)

Gene list: fanconi anaemia nuclear complex
A protein complex composed of the Fanconi anaemia (FA) proteins including A, C, E, G and F (FANCA-F). Functions in the activation of the downstream protein FANCD2 by monoubiquitylation, and is essential for protection against chromosome breakage. (Gene Ontology, GO_0043240)
